enhanced spatial working memory
Mus musculus, Mouse Genome Informatics, Mammalian Phenotype annotations of single-gene genotypes

enhamced ability to spontaneously process spatial location information in order to navigate or perform other behavior using such location cues, without previous encounters or training at that location

Identifier: MP:0014369
Synonyms: increased spatial working memory
Parent terms: is a abnormal spatial working memory

Genes whose perturbation gives this phenotype (4):
- Cdh2 (cadherin 2): Cdh2<tm1.1Ayki>/Cdh2<tm1.1Ayki> PMID:33494786
- Dcaf11 (DDB1 and CUL4 associated factor 11): Dcaf11<tm1d(KOMP)Wtsi>/Dcaf11<tm1d(KOMP)Wtsi> PMID:38301772
- Gria4 (glutamate receptor, ionotropic, AMPA4 (alpha 4)): Gria4<tm1Yfkk>/Gria4<tm1Yfkk> PMID:20662939
- Pde4b (phosphodiesterase 4B, cAMP specific): Pde4b<enu1H>/Pde4b<enu1H> PMID:26272049
